GO term: mRNA cap binding complex binding
Species: Sus scrofa
Database: Gene Ontology annotations
Description: Binding to a mRNA cap binding complex.
Identifier: GO:0140262
Parent terms: is a protein-containing complex binding
Aspect: molecular function
Evidence codes: IEA electronic annotation

Genes annotated directly: enables, IEA (4):
- PHAX (phosphorylated adaptor for RNA export)
- SRRT (serrate, RNA effector molecule)
- ZC3H18 (zinc finger CCCH-type containing 18)
- PIWIL1 (piwi like RNA-mediated gene silencing 1)
